# Mandibuloacral dysostosis

Organism: Homo sapiens
Source: Enrichr library DisGeNET
Set type: genes associated with a disease
Resource: https://www.disgenet.org

Genes (11):
- CCDC6 (coiled-coil domain containing 6)
- F9 (coagulation factor IX)
- LMNA (lamin A/C)
- MMP9 (matrix metallopeptidase 9)
- PTCH1 (patched 1)
- RET (ret proto-oncogene)
- ROBO3 (roundabout guidance receptor 3)
- SIRT1 (sirtuin 1)
- SUN2 (Sad1 and UNC84 domain containing 2)
- TAS2R38 (taste 2 receptor member 38)
- ZMPSTE24 (zinc metallopeptidase STE24)
